Organism: Homo sapiens
Source: Harmonizome dataset GAD Gene-Disease Associations
Set type: disease
Association: gene-disease associations curated from genetic association studies
Measurement: genetic association by data aggregation from genome-wide association and other genetic association studies

Genes (9):
- BCL2L11 (BCL2 like 11)
- BID (BH3 interacting domain death agonist)
- CASP3 (caspase 3)
- CASP6 (caspase 6)
- CASP7 (caspase 7)
- CASP9 (caspase 9)
- FASLG (Fas ligand)
- LTA (lymphotoxin alpha)
- TP53 (tumor protein p53)

Gene set: adenocarcinoma; lymphatic metastasis; stomach neoplasms
disease cluster belonging to disease group cancer (Genetic Association Database)
